Organism: Homo sapiens
Source: DIANA-TarBase v9

Targets supported by HITS-CLIP (95):
AGO4, ANXA2, AP2B1, ARHGAP21, ARHGAP32, BUB3, CADM3, CALM3, CAP1, CAPZA1, CBLL1, CCNT2, CHD7, CLTC, CNTNAP2, COL12A1, CRBN, CREB1, CTNND2, DDAH1, DDX56, DNAJC6, EIF3D, ELP2, ENSG00000272410,
ETNK1, FAM168B, FBXL5, FOXK2, GNAS, GTF2I, HERC1, INSYN1, INTS8, KAT7, KBTBD2, KHDC4, KIF1A, LONRF1, MAGED1, MAPK1IP1L, METTL3, MID1, NAA25, NAV1, NCOA6, NRDC, NVL, PRDX1, PRR12,
PSAT1, PSMD1, PTPRA, PTPRZ1, PUM2, R3HDM1, RAB5A, RAB5B, RAD21, RANBP2, RBBP7, RBFOX1, RBM14, RBPMS, RC3H1, RPL11, RPL37, SCFD1, SELENOF, SH3GLB2, SLX4, SP1, SPATA2, SPTAN1, TALDO1,
TATDN2, TBR1, TET2, TFDP2, TNKS2, TRAK2, TRPM7, TSG101, TTPAL, TXNDC16, UFM1, USP11, USP15, VCP, VPS29, WWC3, YWHAZ, ZBTB18, ZBTB41, ZFHX4

Targets supported by qCLASH (3):
DDOST, EEF1D, TIMP2

microRNA: hsa-miR-203b-3p
